GO term: anterior/posterior axis specification
Species: Danio rerio
Database: Gene Ontology annotations
Description: The establishment, maintenance and elaboration of the anterior/posterior axis. The anterior-posterior axis is defined by a line that runs from the head or mouth of an organism to the tail or opposite end of the organism.
Identifier: GO:0009948
Parent terms: is a axis specification; part of anterior/posterior pattern specification
Child terms with annotated genes: oocyte anterior/posterior axis specification (12); anterior/posterior axis specification, embryo (14); somite rostral/caudal axis specification (4); intracellular mRNA localization involved in anterior/posterior axis specification (1); primitive streak formation (1)
Aspect: biological process
Evidence codes: IBA biological aspect of ancestor; IDA direct assay; IGI genetic interaction; IMP mutant phenotype; ISS sequence or structural similarity

Genes annotated directly (12):
- ccm2 (CCM2 scaffold protein): acts upstream of or within, IGI with ZFIN:ZDB-GENO-160218-8, ZFIN:ZDB-MRPHLNO-160205-1 PMID:26540726; IGI with ZFIN:ZDB-GENO-160218-8, ZFIN:ZDB-MRPHLNO-160205-1, ZFIN:ZDB-MRPHLNO-160205-3 PMID:26540726
- ccm2l (CCM2 like scaffold protein): acts upstream of or within, IGI with ZFIN:ZDB-GENO-160218-8, ZFIN:ZDB-MRPHLNO-160205-1 PMID:26540726; IGI with ZFIN:ZDB-GENO-160218-8, ZFIN:ZDB-MRPHLNO-160205-1, ZFIN:ZDB-MRPHLNO-160205-3 PMID:26540726; IGI with ZFIN:ZDB-GENO-160218-9, ZFIN:ZDB-MRPHLNO-160205-1 PMID:26540726; IGI with ZFIN:ZDB-MRPHLNO-160205-1, ZFIN:ZDB-MRPHLNO-160205-3 PMID:26540726
- cdx4 (caudal type homeobox 4): acts upstream of or within, IGI with hoxb7a, ZFIN:ZDB-GENO-980202-1126, ZFIN:ZDB-MRPHLNO-060602-1 PMID:16457800; IGI with hoxa9a, ZFIN:ZDB-GENO-980202-1126, ZFIN:ZDB-MRPHLNO-060602-1 PMID:16457800 | involved in, IBA
- chrd (chordin): acts upstream of or within, IDA PMID:19369398; IMP PMID:19369398
- gsc (goosecoid): acts upstream of or within, IDA PMID:19369398
- krit1 (KRIT1 ankyrin repeat containing): acts upstream of or within, IGI with ZFIN:ZDB-GENO-160218-9, ZFIN:ZDB-MRPHLNO-160205-1 PMID:26540726 | involved in, IBA
- lhx1a (LIM homeobox 1a): involved in, ISS
- map3k3 (mitogen-activated protein kinase kinase kinase 3): acts upstream of or within, IGI with ZFIN:ZDB-GENO-160218-8, ZFIN:ZDB-MRPHLNO-160205-1, ZFIN:ZDB-MRPHLNO-160205-3 PMID:26540726; IGI with ZFIN:ZDB-MRPHLNO-160205-1, ZFIN:ZDB-MRPHLNO-160205-3 PMID:26540726
- pnpla6 (patatin-like phospholipase domain containing 6): acts upstream of or within, IMP PMID:22996643
- rela (RELA proto-oncogene, NF-kB subunit a): acts upstream of or within, IMP PMID:21439961
- rgs18 (regulator of G protein signaling 18): acts upstream of or within, IMP PMID:22308195
- rnf2 (ring finger protein 2): acts upstream of or within, ISS

Further genes annotated to more specific terms (18):
tdrd15, adar, tdrd5, cactin, buc, tdrd7b, pld6, pum1, stk31, tdrd6a, rap1b, dctn2, foxh1, tdrd7a, ripply2, ripply1, tdrd1, tdrd6b
